# increased B cell number

Organism: Mus musculus
Source: Mouse Genome Informatics, Mammalian Phenotype annotations of single-gene genotypes

greater than normal number of cells that are formed in the bone marrow, migrate to the peripheral lymphatic system, and mature into plasma cells or memory cells; these cells are involved in humoral immunity

Genes whose perturbation gives this phenotype (126):
- Ltbr (lymphotoxin B receptor): Ltbr<tm1Kpf>/Ltbr<tm1Kpf> PMID:9697836; Ltbr<m4Btlr>/Ltbr<m4Btlr>
- Itfg2 (integrin alpha FG-GAP repeat containing 2): Itfg2<Gt(OST215121)Lex>/Itfg2<Gt(OST215121)Lex> PMID:23997217
- Magt1 (magnesium transporter 1): Magt1<Gt(IST13422E1)Tigm>/Y PMID:29581357
- Bcl2 (B cell leukemia/lymphoma 2): Bcl2<tm2.1Lbox>/Bcl2<+> PMID:21606958; Bcl2<tm2.1Lbox>/Bcl2<tm2.1Lbox> PMID:21606958
- Jak3 (Janus kinase 3): Jak3<m2Btlr>/Jak3<m2Btlr>
- Myc (Myc proto-oncogene, bHLH transcription factor): Myc<tm1Lbox>/Myc<tm1Lbox> PMID:15687498; Myc<tm1Lbox>/Myc<+> PMID:15687498
- 9430015G10Rik (RIKEN cDNA 9430015G10 gene): 9430015G10Rik<tm1Lex>/9430015G10Rik<tm1Lex>
- Fbn1 (fibrillin 1): Fbn1<tm2.1Hcd>/Fbn1<+> PMID:24107997; Fbn1<tm3.1Hcd>/Fbn1<+> PMID:24107997
- Trex1 (three prime repair exonuclease 1): Trex1<tm1.1Fwpe>/Trex1<tm1.1Fwpe> PMID:25848017
- Itk (IL2 inducible T cell kinase): Itk<tm1Lex>/Itk<tm1Lex>; Itk<m2Btlr>/Itk<m2Btlr>
- Slco1a5 (solute carrier organic anion transporter family, member 1a5): Slco1a5<tm1Lex>/Slco1a5<tm1Lex>
- Apoe (apolipoprotein E): Apoe<tm1Unc>/Apoe<tm1Unc> PMID:18325838
- Mlf1 (myeloid leukemia factor 1): Mlf1<tm1Swm>/Mlf1<tm1Swm> PMID:26563351
- Nlrp6 (NLR family, pyrin domain containing 6): Nlrp6<tm1Flv>/Nlrp6<tm1Flv> PMID:21565393
- Igh (immunoglobulin heavy chain complex): Igh<tm1Kplm>/Igh<+> PMID:10449518; Igh<tm1.1(Tag)Rwhe>/Igh<+> PMID:19332766; Igh<tm2.1(Tag)Rwhe>/Igh<+> PMID:19332766; 1 more
- Bax (BCL2-associated X protein): Bax<tm1Sjk>/Bax<tm1Sjk> PMID:7569956
- Mcph1 (microcephaly, primary autosomal recessive 1): Mcph1<tm1a(EUCOMM)Wtsi>/Mcph1<tm1a(EUCOMM)Wtsi> PMID:24652767
- Prkcd (protein kinase C, delta): Prkcd<tm1Kin>/Prkcd<tm1Kin> PMID:11976687; Prkcd<tm1Qxu>/Prkcd<tm1Qxu> PMID:11976686
- Rgs13 (regulator of G-protein signaling 13): Rgs13<tm1.1Jhk>/Rgs13<tm1.1Jhk> PMID:23533672
- Lta (lymphotoxin A): Lta<tm1Dch>/Lta<tm1Dch> PMID:8171322; Lta/Tnf<tm1Eug>/Lta/Tnf<tm1Eug> PMID:8671586
- Col10a1 (collagen, type X, alpha 1): Col10a1<tm1Ksec>/Col10a1<tm1Ksec> PMID:22692895
- Dll1 (delta like canonical Notch ligand 1): Dll1<tm1Gos>/Dll1<+> PMID:19562077
- Kdm8 (lysine (K)-specific demethylase 8): Kdm8<tm1a(EUCOMM)Wtsi>/Kdm8<+>
- Ighm (immunoglobulin heavy constant mu): Ighm<tm1.1(IGH-2)Cog>/Ighm<tm1.1(IGH-2)Cog> PMID:20133609
- Ifngr1 (interferon gamma receptor 1): Ifngr1<m1Btlr>/Ifngr1<m1Btlr>
- Rinl (Ras and Rab interactor-like): Rinl<tm1.1Boun>/Rinl<tm1.1Boun> PMID:37703004
- Itgb2 (integrin beta 2): Itgb2<tm1.1Arte>/Itgb2<tm1.1Arte> PMID:23823319
- Traf3ip2 (TRAF3 interacting protein 2): Traf3ip2<tm1.1Lix>/Traf3ip2<tm1.1Lix> PMID:15485634; Traf3ip2<tm1.1Lix>/Traf3ip2<tm1.1Lix> PMID:22585710
- Dgkz (diacylglycerol kinase zeta): Dgkz<tm1Gak>/Dgkz<tm1Gak> PMID:12883552
- Ptprc (protein tyrosine phosphatase receptor type C): Ptprc<tm1Weis>/Ptprc<tm1Weis> PMID:11163182
- Cmtm4 (CKLF-like MARVEL transmembrane domain containing 4): Cmtm4<tm1d(EUCOMM)Wtsi>/Cmtm4<tm1d(EUCOMM)Wtsi> PMID:36271145
- Zbtb1 (zinc finger and BTB domain containing 1): Zbtb1<m1Btlr>/Zbtb1<m1Btlr> PMID:22201126
- Rgs3 (regulator of G-protein signaling 3): Rgs3<tm1Ndul>/Rgs3<tm1Ndul> PMID:24077945
- Zap70 (zeta-chain (TCR) associated protein kinase): Zap70<m1Saka>/Zap70<m1Saka> PMID:14647385; Zap70<m5Btlr>/Zap70<m5Btlr>; Zap70<m6Btlr>/Zap70<m6Btlr>
- Ptpn22 (protein tyrosine phosphatase, non-receptor type 22 (lymphoid)): Ptpn22<tm1Achn>/Ptpn22<tm1Achn> PMID:14752163; Ptpn22<tm2Achn>/Ptpn22<tm2Achn> PMID:14752163; Ptpn22<tm1.1Draw>/Ptpn22<tm1.1Draw> PMID:23619366; 1 more
- Kdm4c (lysine (K)-specific demethylase 4C): Kdm4c<tm1a(KOMP)Wtsi>/Kdm4c<+>
- Tnfrsf9 (tumor necrosis factor receptor superfamily, member 9): Tnfrsf9<m1Btlr>/Tnfrsf9<m1Btlr>
- Bst1 (bone marrow stromal cell antigen 1): Bst1<tm1Thir>/Bst1<tm1Thir> PMID:9780166
- Rasgrp1 (RAS guanyl releasing protein 1): Rasgrp1<lag>/Rasgrp1<lag> PMID:12932358; Rasgrp1<m3Btlr>/Rasgrp1<m3Btlr>
- S1pr2 (sphingosine-1-phosphate receptor 2): S1pr2<tm1Rlp>/S1pr2<tm1Rlp> PMID:21642988
- Niban3 (niban apoptosis regulator 3): Niban3<tm1Jyw>/Niban3<tm1Jyw> PMID:31412363
- Kit (Kit proto-oncogene receptor tyrosine kinase): Kit<tm3Ber>/Kit<tm3Ber> PMID:15067126
- Cxcr2 (C-X-C motif chemokine receptor 2): Cxcr2<tm1Mwm>/Cxcr2<tm1Mwm> PMID:8036519
- Tlr7 (toll-like receptor 7): Tlr7<em2Anu>/Tlr7<em2Anu> PMID:35477763; Tlr7<em2Anu>/Tlr7<+> PMID:35477763
- Tnfrsf13b (tumor necrosis factor receptor superfamily, member 13b): Tnfrsf13b<tm1Cmac>/Tnfrsf13b<tm1Cmac> PMID:15240667; Tnfrsf13b<tm1Rjb>/Tnfrsf13b<tm1Rjb> PMID:11371359; Tnfrsf13b<tm1Vmd>/Tnfrsf13b<tm1Vmd> PMID:11429549
- Unc93b1 (unc-93 homolog B1, TLR signaling regulator): Unc93b1<tm1.1Kmiy>/Unc93b1<tm1.1Kmiy> PMID:21683627
- Cxcr5 (C-X-C motif chemokine receptor 5): Cxcr5<tm1Lipp>/Cxcr5<tm1Lipp> PMID:8978608
- Ptpn2 (protein tyrosine phosphatase, non-receptor type 2): Ptpn2<tm1Mtr>/Ptpn2<tm1Mtr> PMID:9271584
- Mirc11: Mirc11<tm1Rdhl>/Mirc11<tm1Rdhl> PMID:27084569
- Dock2 (dedicator of cyto-kinesis 2): Dock2<m5Btlr>/Dock2<m5Btlr>
- Bcl2l11 (BCL2 like 11): Bcl2l11<tm1.1Ast>/Bcl2l11<tm1.1Ast> PMID:10576740; Bcl2l11<tm1Sjk>/Bcl2l11<tm1Sjk> PMID:16055554; Bcl2l11<tm3Rjd>/Bcl2l11<tm3Rjd> PMID:19841067; 2 more
- Irf8 (interferon regulatory factor 8): Irf8<tm1Hor>/Irf8<tm1Hor> PMID:8861914; Irf8<myls>/Irf8<+> PMID:21178004
- Prkch (protein kinase C, eta): Prkch<tm1.2Gasc>/Prkch<tm1.2Gasc> PMID:22155788
- Bclaf1 (BCL2-associated transcription factor 1): Bclaf1<tm1Raz>/Bclaf1<tm1Raz> PMID:19008920
- Ccr2 (C-C motif chemokine receptor 2): Ccr2<tm1Mae>/Ccr2<tm1Mae> PMID:10843684
- Mir34a (microRNA 34a): Mir34a<tm1.2Arte>/Mir34a<tm1.2Arte> PMID:25348795
- Elk4 (ETS transcription factor ELK4): Elk4<tm1a(EUCOMM)Wtsi>/Elk4<tm1a(EUCOMM)Wtsi>
- Birc3 (baculoviral IAP repeat-containing 3): Birc3<tm1Jda>/Birc3<tm1Jda> PMID:21048983
- Mirc30: Mirc30<tm1.2Rdf>/Mirc30<tm1.2Rdf> PMID:20060366
- Acp2 (acid phosphatase 2, lysosomal): Acp2<tm1a(EUCOMM)Wtsi>/Acp2<tm1a(EUCOMM)Wtsi>
- Tet2 (tet methylcytosine dioxygenase 2): Tet2<Gt(AN0709)Wtsi>/Tet2<Gt(AN0709)Wtsi> PMID:21723201; Tet2<Gt(AN0709)Wtsi>/Tet2<+> PMID:21723201
- Aire (autoimmune regulator): Aire<tm1Pltn>/Aire<tm1Pltn> PMID:16709926
- Vcam1 (vascular cell adhesion molecule 1): Vcam1<tm1Dmil>/Vcam1<tm1Dmil> PMID:11375415
- Tnip1 (TNFAIP3 interacting protein 1): Tnip1<tm1.1Pcoh>/Tnip1<tm1.1Pcoh> PMID:21606507
- Mark2 (MAP/microtubule affinity regulating kinase 2): Mark2<tm1Hpw>/Mark2<tm1Hpw> PMID:11287624
- Sh2d1a (SH2 domain containing 1A): Sh2d1a<tm1Cpt>/Sh2d1a<tm1Cpt> PMID:15774582
- Clec4d (C-type lectin domain family 4, member d): Clec4d<tm1.1Cfg>/Clec4d<tm1.1Cfg> PMID:23118208
- Mfng (MFNG O-fucosylpeptide 3-beta-N-acetylglucosaminyltransferase): Mfng<tm1.1Cfg>/Mfng<tm1.1Cfg> PMID:23118208
- C1qtnf6 (C1q and tumor necrosis factor related protein 6): C1qtnf6<tm1Yiw>/C1qtnf6<tm1Yiw> PMID:26404464
- Spta1 (spectrin alpha, erythrocytic 1): Spta1<sph-ha>/Spta1<sph-ha> PMID:1934076
- Lat (linker for activation of T cells): Lat<tm1.1Mal>/Lat<tm1.1Mal> PMID:12065839; Lat<tm2.1Mal>/Lat<tm2.1Mal> PMID:12970761
- Scarf1 (scavenger receptor class F, member 1): Scarf1<tm1Tkms>/Scarf1<tm1Tkms> PMID:23892722
- Lcn2 (lipocalin 2): Lcn2<tm1Mrgr>/Lcn2<tm1Mrgr> PMID:21507940
- Tnf (tumor necrosis factor): Lta/Tnf<tm1Eug>/Lta/Tnf<tm1Eug> PMID:8671586
- Sphk1 (sphingosine kinase 1): Sphk1<tm1Npa>/Sphk1<tm1Npa> PMID:16223773
- Was (Wiskott-Aldrich syndrome): Was<tm1Sbs>/Was<tm1Sbs> PMID:19805221; Was<tm1Itl>/Was<tm1Itl> PMID:19805221; Was<tm1Itl>/Y PMID:19805221; 3 more
- Ncf2 (neutrophil cytosolic factor 2): Ncf2<tm1b(EUCOMM)Wtsi>/Ncf2<tm1b(EUCOMM)Wtsi> PMID:28471497; Ncf2<tm1b(EUCOMM)Wtsi>/Ncf2<+> PMID:28471497
- Elf4 (E74 like ETS transcription factor 4): Elf4<tm1Nim>/Elf4<tm1Nim> PMID:12387738
- Zscan10 (zinc finger and SCAN domain containing 10): Zscan10<Gt(285B6)1.1Cmhd>/Zscan10<Gt(285B6)1.1Cmhd> PMID:25111779
- Lair1 (leukocyte-associated Ig-like receptor 1): Lair1<tm1.1Jco>/Lair1<tm1.1Jco> PMID:22156345
- Abcg1 (ATP binding cassette subfamily G member 1): Abcg1<tm1Dgen>/Abcg1<tm1Dgen> PMID:18322240
- Cyld (CYLD lysine 63 deubiquitinase): Cyld<tm1.1Awai>/Cyld<tm1.1Awai> PMID:17923499
- H2-Ab1 (histocompatibility 2, class II antigen A, beta 1): H2-Ab1<bm12>/H2-Ab1<bm12> PMID:2358682
- Il6st (interleukin 6 signal transducer): Il6st<tm1Thir>/Il6st<tm1Thir> PMID:10661409
- Tcra (T cell receptor alpha chain): Tcra<tm1Mjo>/Tcra<tm1Mjo> PMID:8208291
- Gm40600 (predicted gene, 40600): Gm40600<em1Cya>/Gm40600<em1Cya> PMID:33987830
- Nfatc2 (nuclear factor of activated T cells, cytoplasmic, calcineurin dependent 2): Nfatc2<tm1Srf>/Nfatc2<tm1Srf> PMID:9442388
- Otud7b (OTU domain containing 7B): Otud7b<tm1Dgen>/Otud7b<tm1Dgen> PMID:23334419
- Id3 (inhibitor of DNA binding 3): Id3<tm2.1Cmu>/Id3<tm2.1Cmu> PMID:21857655
- Fas (Fas cell surface death receptor): Fas<tm1Osa>/Fas<tm1Osa> PMID:8700897
- Il18bp (interleukin 18 binding protein): Il18bp<tm1.1(KOMP)Vlcg>/Il18bp<tm1.1(KOMP)Vlcg> PMID:29295842
- Tnfaip8l2 (tumor necrosis factor, alpha-induced protein 8-like 2): Tnfaip8l2<tm1Yhcn>/Tnfaip8l2<tm1Yhcn> PMID:18455983
- Cdkn1a (cyclin dependent kinase inhibitor 1A): Cdkn1a<tm1Tyj>/Cdkn1a<tm1Tyj> PMID:10655105
- Sphk2 (sphingosine kinase 2): Sphk2<tm1Npa>/Sphk2<tm1Npa> PMID:16223773
- Cyp19a1 (cytochrome P450, family 19, subfamily a, polypeptide 1): Cyp19a1<tm1Esi>/Cyp19a1<tm1Esi> PMID:15314222
- Gnrh1 (gonadotropin releasing hormone 1): Gnrh1<hpg>/Gnrh1<hpg> PMID:8046347
- Tpp2 (tripeptidyl peptidase II): Tpp2<tm1.1Gnie>/Tpp2<tm1.1Gnie> PMID:25414442
- Atm (ataxia telangiectasia mutated): Atm<tm1.1Mmpl>/Atm<tm1.1Mmpl> PMID:26310626; Atm<tm1Awb>/Atm<tm1Awb> PMID:26310626
- Cdkn2c (cyclin dependent kinase inhibitor 2C): Cdkn2c<tm1Yxi>/Cdkn2c<tm1Yxi> PMID:9744866
- Pdcd1 (programmed cell death 1): Pdcd1<tm1Hon>/Pdcd1<tm1Hon> PMID:9796923
- Tnfrsf11b (tumor necrosis factor receptor superfamily, member 11b (osteoprotegerin)): Tnfrsf11b<tm1Eac>/Tnfrsf11b<tm1Eac> PMID:11160187
- Prdm11 (PR domain containing 11): Prdm11<tm1.1Ahl>/Prdm11<tm1.1Ahl> PMID:26263558
- Rassf5 (Ras association (RalGDS/AF-6) domain family member 5): Rassf5<tm1Kina>/Rassf5<tm1Kina> PMID:21194982
- Usp17lc (ubiquitin specific peptidase 17-like C): Usp17lc<tm1Khb>/Usp17lc<+> PMID:22984479
- Zc3h12c (zinc finger CCCH type containing 12C): Zc3h12c<tm2d(EUCOMM)Hmgu>/Zc3h12c<tm2d(EUCOMM)Hmgu> PMID:31126966
- Foxn1 (forkhead box N1): Foxn1<tm1Tbo>/Foxn1<tm1Tbo> PMID:8629026
- Tcf3 (transcription factor 3): Tcf3<tm1Xhsu>/Tcf3<tm1Xhsu> PMID:18195039
- Ikzf1 (IKAROS family zinc finger 1): Ikzf1<tm1.1(Pax5)Mbu>/Ikzf1<+> PMID:12479824
- Tnfaip3 (tumor necrosis factor, alpha-induced protein 3): Tnfaip3<tm3.1Ama>/Tnfaip3<tm3.1Ama> PMID:23602765; Tnfaip3<tm4.1Ama>/Tnfaip3<tm4.1Ama> PMID:23602765
- Myo1g (myosin IG): Myo1g<tm1.2Mfk>/Myo1g<tm1.2Mfk> PMID:24310084
- 2310022B05Rik (RIKEN cDNA 2310022B05 gene): 2310022B05Rik<tm1a(EUCOMM)Hmgu>/2310022B05Rik<tm1a(EUCOMM)Hmgu>
- Tom1l2 (target of myb1-like 2 (chicken)): Tom1l2<Gt(XG909)Byg>/Tom1l2<Gt(XG909)Byg> PMID:18343975
- Tcf7 (transcription factor 7, T cell specific): Tcf7<tm1a(EUCOMM)Wtsi>/Tcf7<tm1a(EUCOMM)Wtsi>
- Sema4d (sema domain, immunoglobulin domain (Ig), transmembrane domain (TM) and short cytoplasmic domain, (semaphorin) 4D): Sema4d<tm1Kik>/Sema4d<tm1Kik> PMID:11114376
- Mfap2 (microfibrillar-associated protein 2): Mfap2<tm1a(KOMP)Wtsi>/Mfap2<tm1a(KOMP)Wtsi> PMID:27445989
- Slc33a1 (solute carrier family 33 (acetyl-CoA transporter), member 1): Slc33a1<tm1.1Lpu>/Slc33a1<+> PMID:24828632
- Prkdc (protein kinase, DNA activated, catalytic polypeptide): Prkdc<M9Btlr>/Prkdc<M9Btlr>; Prkdc<M9Btlr>/Prkdc<+>
- Cd209d (CD209d antigen): Cd209d<tm1.1Cfg>/Cd209d<tm1.1Cfg> PMID:23118208
- Clpp (caseinolytic mitochondrial matrix peptidase proteolytic subunit): Clpp<tm1a(EUCOMM)Wtsi>/Clpp<tm1a(EUCOMM)Wtsi>
- Bmf (BCL2 modifying factor): Bmf<tm1Rjd>/Bmf<tm1Rjd> PMID:19841067
- Sh2b3 (SH2B adaptor protein 3): Sh2b3<tm1Paw>/Sh2b3<tm1Paw> PMID:12070287
- Pik3c2a (phosphatidylinositol-4-phosphate 3-kinase catalytic subunit type 2 alpha): Pik3c2a<Gt(OST288105)Lex>/Pik3c2a<Gt(OST288105)Lex> PMID:20974805
- Il10 (interleukin 10): Il10<tm1.1Roer>/Il10<tm1.1Roer> PMID:19620304
- Ncoa3 (nuclear receptor coactivator 3): Ncoa3<tm1Jxu>/Ncoa3<tm1Jxu> PMID:16675958
- Tgfbi (transforming growth factor, beta induced): Tgfbi<tm1Zhao>/Tgfbi<tm1Zhao> PMID:19117985
- Clspn (claspin): Clspn<tm1(KOMP)Vlcg>/Clspn<+> PMID:36240068

Further genes annotated to more specific terms (142):
Adgrg3 Aicda Akap13 Aldh1l2 Ar Arhgap17 Arhgef1 Arhgef4 Arpc1b Avpr1a Bach2 Bank1 Bcl3 Blnk Btk Ca9 Card11 Ccr6 Cd209a Cd22 Cd36 Cd6 Cd69 Cd72 Cd74
Cd79a Cd79b Cdh17 Cdkn2b Cebpe Cog6 Cr2 Cttnbp2 Cxcl13 Cxcr4 Def6 Dicer1 Dlk1 Dph6 Ebf1 Efhd2 Elmo1 Eps15 Esr1 Esr2 Ets1 Fam72a Fasl Fcgr2b Fcmr
Fen1 Fes Fli1 Fnip1 Fshr Gapt Gt(ROSA)26Sor Hax1 Hsd17b11 Icos Ifih1 Igh-7 Igh-J Igha Ighg1 Ighg2c Igk Igk-J Igkc Ikzf3 Il2 Il2rb Inpp5d Irf1 Jak1
Kdelr1 Klhl14 Klhl6 Klrb1 Lilrb4a Lmbr1l Lnx1 Lratd2 Lyn Madcam1 Mir150 Mirc14 Ms4a1 Mtss1 Myoz1 N4bp1 Nedd9 Nfkb2 Nfkbia Nfkbib Nudcd3 Parp14 Pax5 Paxx Pdia6
Pik3ap1 Pik3r1 Pirb Pkn1 Plcg2 Pld4 Pnp Polb Ppic Ptpn6 Ptprj Rac2 Rag1 Rag2 Rgs1 Rorc Runx1 Samsn1 Sh2b2 Sh3bp2 Siglec1 Siglecg Sik3 Son Spi1
Ssbp2 St6galnac2 Stk4 Tank Tbrg1 Tg Timp2 Tlr8 Tnfsf13b Tyrobp Vav1 Vpreb1a Wbp1l Xrcc5 Ydjc Zc3h12a Zfp318

Identifier: MP:0005014
Synonyms: increased B cell count; increased B lymphocyte count; increased B lymphocyte number; increased B-cell count
Parent terms: is a abnormal B cell number; is a increased lymphocyte cell number
Child terms with annotated genes: increased pre-B cell number (29); increased mature B cell number (165); increased immature B cell number (47)
